Organism: Homo sapiens
Source: Harmonizome dataset GO Biological Process Annotations 2025
Set type: biological process
Association: gene-biological process associations from curated gene annotations
Measurement: association by literature curation

Genes (26):
ADAM9, ANXA1, BCL2L11, CALCR, FAM107A, GHRHR, GOLT1A, HNRNPU, IL10, IL1RN, IL6, ISL1, NR3C1, PDCD7, REST, SLIT2, SLIT3, SSTR2, SSTR4, SSTR5, TNF, UBE2L3, ZFP36, ZFP36L1, ZFP36L2,
ZNF764

Gene set: response to glucocorticoid
Any process that results in a change in state or activity of a cell or an organism (in terms of movement, secretion, enzyme production, gene expression, etc.) as a result of a glucocorticoid stimulus. Glucocorticoids are hormonal C21 corticosteroids synthesized from cholesterol with the ability to bind with the cortisol receptor and trigger similar effects. Glucocorticoids act primarily on carbohydrate and protein metabolism, and have anti-inflammatory effects. (Gene Ontology, GO_0051384)
Link: http://amigo.geneontology.org/amigo/term/GO:0051384
